Set: Methylmalonic acidemia
Species: Homo sapiens
Database: Enrichr library Rare Diseases AutoRIF ARCHS4 Predictions
Set type: genes associated with a disease
Resource: https://amp.pharm.mssm.edu/geneshot/

Genes (200):
A1BG, A1CF, AADAC, ABCB11, ABCB4, ABCC6, ABCG5, ABCG8, ACOT12, ACOX2, ACSM2A, ACSM2B, ACSM5, ACY1, ADH1A, ADH1C, ADH4, ADH6, AFM, AGXT, AGXT2, AKR1C4, AKR7A3, ALB, ALDH1L1,
ALDH4A1, AMBP, AMDHD1, ANG, ANGPTL3, AOX1, APCS, APOA5, APOC1, APOC2, APOC3, APOC4-APOC2, APOF, APOH, ARG1, ASGR2, BAAT, BHMT, BHMT2, C2, C3P1, C4A, C4B, C4BPA, C6,
C8A, C8B, C9, CFB, CFH, CFHR1, CFHR2, CFHR3, CFHR4, CFHR5, CFI, CPB2, CYP2A6, CYP2B6, CYP2C18, CYP2C8, CYP2C9, CYP2D6, CYP2E1, CYP2J2, CYP4A11, CYP4A22, CYP4F12, CYP4F2, CYP8B1,
DMGDH, DPYS, ECHDC2, EHHADH, ENTPD5, EPHX1, F11, F12, F13B, F2, F7, F9, FCN2, FGA, FGB, FGG, FGL1, FMO3, FMO5, FTCD, G6PC1, GATM, GBP7, GC, GCKR,
GJB1, GLYAT, GLYATL1, GLYCTK, GNMT, GPT, GYS2, HABP2, HAO1, HAO2, HGD, HGFAC, HMGCS2, HNF4A, HP, HPD, HPN, HPR, HPX, HRG, HSD17B6, HYAL1, INHBC, ITIH1, ITIH3,
ITIH4, KNG1, LDHD, LPA, LRG1, MAOB, MASP2, MAT1A, MBL2, MLXIPL, MST1, MTARC2, MTND4P20, NAT2, NR1H4, NR1I2, ORM1, ORM2, OTC, PAH, PCK1, PCK2, PGLYRP2, PIPOX, PLG,
PLGLB2, PON1, POR, PROC, PRODH2, RBP4, RBP5, RDH16, RGN, RP4-608O15.3, RP5-966M1.6, SAA4, SDS, SEC16B, SELENOP, SERPINA1, SERPINA10, SERPINA4, SERPINC1, SERPIND1, SERPINF2, SHMT1, SLC10A1, SLC17A4, SLC22A1,
SLC22A7, SLC25A47, SLC27A2, SLC28A1, SLC2A2, SLC38A3, SLCO1B1, SULT2A1, TAT, TDO2, TF, TFR2, TMEM176A, TMPRSS6, TMT1A, UGT1A1, UGT1A3, UGT1A4, UGT1A9, UGT2B10, UGT2B15, UGT2B4, UGT2B7, UROC1, VTN
